# mature chylomicron

Organism: Gallus gallus
Source: Gene Ontology annotations
Aspect: cellular component
Evidence codes: IBA biological aspect of ancestor; IEA electronic annotation

A chylomicron that contains apolipoprotein C2 (APOC2), a cofactor for lipoprotein lipase (LPL) activity, and has a mean diameter of 500 nm and density of 0.95g/ml. Mature chylomicron particles transport exogenous (dietary) lipids from the intestines to other body tissues, via the blood and lymph.

Genes annotated directly (1):
- APOB (apolipoprotein B): part of, IBA; IEA

Identifier: GO:0034359
Parent terms: is a chylomicron
